# cell differentiation in hindbrain

Organism: Rattus norvegicus
Source: Gene Ontology annotations
Aspect: biological process
Evidence codes: ISO sequence orthology

The process in which relatively unspecialized cells acquire specialized structural and/or functional features that characterize the mature cells of the hindbrain. Differentiation includes the processes involved in commitment of a cell to a specific fate.

Genes annotated directly (4):
- Phox2b (paired-like homeobox 2b): acts upstream of or within, ISO
- Nog (noggin): involved in, ISO
- Foxa2 (forkhead box A2): acts upstream of or within, ISO
- Gata2 (GATA binding protein 2): acts upstream of or within, ISO

Further genes annotated to more specific terms (30):
- Kndc1 (kinase non-catalytic C-lobe domain containing 1)
- Ulk1 (unc-51 like autophagy activating kinase 1)
- Cend1 (cell cycle exit and neuronal differentiation 1)
- Slc25a46 (solute carrier family 25, member 46)
- Atp7a (ATPase copper transporting alpha)
- Lhx5 (LIM homeobox 5)
- Nrxn1 (neurexin 1)
- Lhx1 (LIM homeobox 1)
- Foxp2 (forkhead box P2)
- Top2a (DNA topoisomerase II alpha)
- Herc1 (HECT and RLD domain containing E3 ubiquitin protein ligase family member 1)
- Cacna1a (calcium voltage-gated channel subunit alpha1 A)
- Faim2 (Fas apoptotic inhibitory molecule 2)
- Ophn1 (oligophrenin 1)
- Mtpn (myotrophin)
- Atxn2 (ataxin 2)
- Skor2 (SKI family transcriptional corepressor 2)
- Cbln1 (cerebellin 1 precursor)
- Ldb1 (LIM domain binding 1)
- Ttll1 (TTL family tubulin polyglutamylase complex subunit L1)
- Atp2b2 (ATPase plasma membrane Ca2+ transporting 2)
- Ccdc134 (coiled-coil domain containing 134)
- Agtpbp1 (ATP/GTP binding carboxypeptidase 1)
- Ttc21b (tetratricopeptide repeat domain 21B)
- Grid2 (glutamate ionotropic receptor delta type subunit 2)
- Nfix (nuclear factor I X)
- Rora (RAR-related orphan receptor A)
- Wnt7a (Wnt family member 7A)
- Prox1 (prospero homeobox 1)
- Psap (prosaposin)

Identifier: GO:0021533
Parent terms: is a cell differentiation; part of hindbrain development
Child terms with annotated genes: cerebellar Purkinje cell differentiation (19); cerebellar granule cell differentiation (13)
